Set: lin-3
Species: Caenorhabditis elegans
Database: WormEnrichr library Gene Interaction Hubs BioGRID 2018
Set type: interaction partners of the named gene

Genes (11):
- sma-6 (Serine/threonine-protein kinase receptor sma-6)
- clk-2 (Telomere length regulation protein clk-2)
- lin-45 (Raf homolog serine/threonine-protein kinase)
- let-756 (Protein let-756)
- egl-15 (Myoblast growth factor receptor egl-15;receptor protein-tyrosine kinase)
- let-23 (Receptor tyrosine-protein kinase let-23;receptor protein-tyrosine kinase)
- let-60 (Ras protein let-60)
- cam-1 (Tyrosine-protein kinase receptor cam-1)
- glp-1 (glp-1/Notch intracellular domain)
- bar-1 (Beta-catenin/armadillo-related protein 1)
- lin-35 (Retinoblastoma-like protein homolog lin-35)
